melanosome localization
Homo sapiens, Harmonizome dataset GO Biological Process Annotations

Any process in which a melanosome is transported to, and/or maintained in, a specific location within the cell. (Gene Ontology, GO_0032400)

Link: http://amigo.geneontology.org/amigo/term/GO:0032400
Set type: biological process
Association: gene-biological process associations from curated gene annotations
Measurement: association by literature curation

Genes (26):
- BBS2 (Bardet-Biedl syndrome 2)
- MYO5A (myosin VA)
- RAB1A (RAB1A, member RAS oncogene family)
- ASIP (agouti signaling protein)
- RAB17 (RAB17, member RAS oncogene family)
- RAB27B (RAB27B, member RAS oncogene family)
- MAP2K1 (mitogen-activated protein kinase kinase 1)
- DCTN2 (dynactin subunit 2)
- GPR143 (G protein-coupled receptor 143)
- RAB11B (RAB11B, member RAS oncogene family)
- BLOC1S5 (biogenesis of lysosomal organelles complex 1 subunit 5)
- MKKS (MKKS centrosomal shuttling protein)
- MLPH (melanophilin)
- BBS5 (Bardet-Biedl syndrome 5)
- ARL6 (ARF like GTPase 6)
- VPS33A (VPS33A core subunit of CORVET and HOPS complexes)
- BLOC1S6 (biogenesis of lysosomal organelles complex 1 subunit 6)
- RAB27A (RAB27A, member RAS oncogene family)
- BBS4 (Bardet-Biedl syndrome 4)
- BLOC1S3 (biogenesis of lysosomal organelles complex 1 subunit 3)
- BBS7 (Bardet-Biedl syndrome 7)
- VPS33B (VPS33B late endosome and lysosome associated)
- MREG (melanoregulin)
- RAB25 (RAB25, member RAS oncogene family)
- DCTN1 (dynactin subunit 1)
- RAB11A (RAB11A, member RAS oncogene family)
